Set: paget's disease of bone
Species: Homo sapiens
Database: Harmonizome dataset DISEASES Experimental Gene-Disease Association Evidence Scores
Description: A bone formation disease that has_material_basis_in hyperactive osteoclast which results_in abnormal osteoblast bone formation located_in skull, located_in pelvis, located_in vertebral column, located_in set of limbs. (Human Disease Ontology, DOID_5408)
Set type: disease
Association: gene-disease associations by integrating evidence from experimental studies
Measurement: genetic association by data aggregation from genome-wide association and other genetic association studies

Genes (21):
OPTN, PML, TNFRSF11A, RIN3, NUP205, SLC25A43, CXCR4, UBXN4, PIGN, TBC1D5, PRL, R3HDM1, SHISA9, ZRANB3, LCT, RELCH, DCSTAMP, SMC2, RAB3GAP1, HPSE2, GMPR
